Organism: Homo sapiens
Source: Enrichr library Rummagene transcription factors
Set type: gene sets mined from supplementary tables of open-access papers
Resource: https://rummagene.com/

Genes (11):
- CDKN2C (cyclin dependent kinase inhibitor 2C)
- CKS1B (CDC28 protein kinase regulatory subunit 1B)
- MCM2 (minichromosome maintenance complex component 2)
- CDT1 (chromatin licensing and DNA replication factor 1)
- SMC2 (structural maintenance of chromosomes 2)
- MCM4 (minichromosome maintenance complex component 4)
- RBL1 (RB transcriptional corepressor like 1)
- DNMT1 (DNA methyltransferase 1)
- MCM5 (minichromosome maintenance complex component 5)
- EZH2 (enhancer of zeste 2 polycomb repressive complex 2 subunit)
- ASF1B (anti-silencing function 1B histone chaperone)

Gene list: PMC7689163-mmc4.xlsx-Cluster2vs3-TBX2 NS TBX2
Study: PMC7689163
